GO term: post-chaperonin tubulin folding pathway
Species: Xenopus tropicalis
Database: Gene Ontology annotations
Description: Completion of folding of alpha- and beta-tubulin; takes place subsequent to chaperonin-mediated partial folding; mediated by a complex of folding cofactors.
Identifier: GO:0007023
Parent terms: is a tubulin complex assembly
Aspect: biological process
Evidence codes: IEA electronic annotation

Genes annotated directly: acts upstream of or within, IEA (4):
- tbcc (tubulin folding cofactor C)
- tbcd (tubulin folding cofactor D)
- tbca (tubulin folding cofactor A)
- tbcb (tubulin folding cofactor B)
